ML-792
Homo sapiens, Probes & Drugs

Targets (6):
- CA2 (carbonic anhydrase 2): biochemical pActivity 8.0
- UBA3 (ubiquitin like modifier activating enzyme 3): biochemical pActivity 6.64
- CA1 (carbonic anhydrase 1): biochemical pActivity 7.3
- NAE1 (NEDD8 activating enzyme E1 subunit 1): biochemical pActivity 6.64
- SAE1 (SUMO1 activating enzyme subunit 1): biochemical pActivity 9.4; cellular pActivity 7.6
- UBA2 (ubiquitin like modifier activating enzyme 2): biochemical pActivity 9.4; cellular pActivity 7.6
